Organism: Homo sapiens
Source: Probes & Drugs

Targets (9):
- ALOX5 (arachidonate 5-lipoxygenase): cellular pActivity 4.0
- CHRNA7 (cholinergic receptor nicotinic alpha 7 subunit): biochemical pActivity 5.4
- CYP3A4 (cytochrome P450 family 3 subfamily A member 4): biochemical pActivity 5.1
- FTL (ferritin light chain): biochemical pActivity 4.35
- KMT2A (lysine methyltransferase 2A): biochemical pActivity 4.85
- MAPT (microtubule associated protein tau): biochemical pActivity 5.98
- MEN1 (menin 1): biochemical pActivity 4.85
- PTGS1 (prostaglandin-endoperoxide synthase 1): cellular pActivity 4.0
- PTGS2 (prostaglandin-endoperoxide synthase 2): cellular pActivity 4.0

Compound: Naringenin chalcone
